# regulation of synapse organization

Organism: Homo sapiens
Source: Harmonizome dataset SynGO Synaptic Gene Annotations
Set type: biological term
Association: gene-biological terms associations from curated gene annotations
Measurement: association by literature curation

Any process that modulates the physical form of a synapse, the junction between a neuron and a target (neuron, muscle, or secretory cell). (Gene Ontology, GO_0050807)

Genes (29):
- AGRN (agrin)
- APOE (apolipoprotein E)
- ARF4 (ARF GTPase 4)
- CAMK1 (calcium/calmodulin dependent protein kinase I)
- CDH8 (cadherin 8)
- CNTNAP4 (contactin associated protein family member 4)
- CSNK2B (casein kinase 2 beta)
- CTTNBP2 (cortactin binding protein 2)
- DAG1 (dystroglycan 1)
- GPM6A (glycoprotein M6A)
- MECP2 (methyl-CpG binding protein 2)
- NCKAP1 (NCK associated protein 1)
- NECTIN1 (nectin cell adhesion molecule 1)
- PTPRO (protein tyrosine phosphatase receptor type O)
- PTPRT (protein tyrosine phosphatase receptor type T)
- RIMS3 (regulating synaptic membrane exocytosis 3)
- RIMS4 (regulating synaptic membrane exocytosis 4)
- SEMA3A (semaphorin 3A)
- SEPTIN11 (septin 11)
- SLITRK1 (SLIT and NTRK like family member 1)
- SLITRK2 (SLIT and NTRK like family member 2)
- SLITRK4 (SLIT and NTRK like family member 4)
- SPARC (secreted protein acidic and cysteine rich)
- SPARCL1 (SPARC like 1)
- TUBA1A (tubulin alpha 1a)
- TUBB2A (tubulin beta 2A class IIa)
- VCP (valosin containing protein)
- WNT3A (Wnt family member 3A)
- WNT5A (Wnt family member 5A)
